# inositol metabolic process

Organism: Candida parapsilosis CDC317
Source: Gene Ontology annotations
Aspect: biological process
Evidence codes: IEA electronic annotation

The chemical reactions and pathways involving inositol, 1,2,3,4,5,6-cyclohexanehexol, a growth factor for animals and microorganisms.

Genes annotated directly (1):
- AFL1 (inositol polyphosphate kinase): acts upstream of or within, IEA

Further genes annotated to more specific terms (1):
- CPAR2_502150 (uncharacterized protein)

Identifier: GO:0006020
Synonyms: inositol metabolism; vitamin Bh metabolic process; vitamin Bh metabolism
Parent terms: is a polyol metabolic process
Child terms with annotated genes: inositol catabolic process (1)
